Organism: Homo sapiens
Source: GeneSigDB
Tissue: Sarcoma
Study organism: Human
Platform: affy_U133Plus2
Source paper: PMID 20502458, TableS6c1

Genes (43):
RALGDS, CLEC16A, ADAMTS2, ACAA1, MT-ND4L, CBR1, GATD3, SSBP1, TUBGCP6, HSPA12A, MKNK1, ARHGEF1, PITRM1, EXOC1, SRGAP2, SEMA4A, MT-ND4, H2AC6, GLT8D1, SERPIND1, NTAN1, PLA2G6, REEP4, KIFC2, SEC22C,
FBH1, ADCK2, RPS16, LAS1L, ZNF836, ARHGAP22, FOXD3, CDK12, BCAR1, GNPTG, GAS2L1, PPIF, MID1IP1, INO80E, F10, ERICH1, GOLGA1, ATP5MK

Signature: Sarcoma_Missiaglia10_48genes
Supplementary Table 6: Probesets whose expression negatively correlates with miR-206 level within fusion positive tumors 
